Organism: Saccharomyces cerevisiae S288C
Source: Alliance of Genome Resources disease annotations
Evidence codes: IEA electronic annotation

Associated genes (1):
- GPI17 (GPI-anchor transamidase GPI17): implicated via orthology, IEA based on PIGS (Hsa)

Disease: developmental and epileptic encephalopathy 95
A developmental and epileptic encephalopathy characterized by severely impaired global development, hypotonia, weakness, ataxia, coarse facial features, and intractable seizures that has material basis in homozygous or compound heterozygous mutation in the PIGS gene on chromosome 17q11.
Identifier: DOID:0070382
Synonyms: DEE95; early infantile epileptic encephalopathy 95; glycosylphosphatidylinositol biosynthesis defect 18; GPIBD18; GPI biosynthesis defect-18; PIGS-RELATED CONDITION
Parent terms: is a autosomal recessive disease; is a developmental and epileptic encephalopathy; is a Glycosylphosphatidylinositol Deficiency
